Gene list: Hailey-Hailey disease
Species: Homo sapiens
Database: Enrichr library Rare Diseases GeneRIF ARCHS4 Predictions
Set type: genes associated with a disease
Resource: https://www.ncbi.nlm.nih.gov/gene/about-generif

Genes (200):
DIDO1, MTOR, PCNX3, CNOT1, BAIAP2L1, MAPKAPK2, FYCO1, DSP, ERF, UBR4, NUFIP2, GJB3, TBC1D9B, AGPAT3, TRAPPC10, KTN1, EIF3B, ACADVL, ESRRA, NOP9, SRRM2, TMBIM1, MOGS, KIF13A, DLST,
PTPN11, FLII, PRPF8, DCAF6, SDC1, ATXN2L, ZNF664, UBTF, RXRA, TMEM63B, RCOR1, NDST1, ILRUN, RAB5B, GPR107, OBSCN, ZFP91, CLUH, KIF1C, ERGIC1, KHNYN, U2AF2, ADAM15, ARFGEF2, RAI1,
ETF1, HUWE1, UBE3C, MGAT4B, ALS2CL, ADIPOR2, CAPN1, USP19, PACSIN3, PATL1, HDGF, PRKACA, DVL1, TM9SF3, ATP2A2, REPIN1, CLTC, MPRIP, WNK1, IPO7, GTF3C1, FAM168B, DIAPH1, CNOT12, TRIM29,
SACK1H, GBF1, USP24, TCF20, SNX33, INTS1, CANX, PTBP1, BCL9L, NFE2L1, MINK1, SLC20A2, TAOK2, HDLBP, MKNK2, ARHGEF5, ARHGAP35, ISY1-RAB43, MAPKAP1, DNM2, SMARCD2, SLC41A1, LARP1, CDC42BPB, LRRC59,
SEC16A, ANAPC2, OSBP, GCN1, CPSF7, ANO6, SEC61A1, EHBP1L1, DAG1, DDI2, SLC7A1, UPF1, SRCAP, CENPB, KLF5, WDTC1, SCRIB, ZSWIM8, UBQLN1, CERS2, SLC4A2, YBX3, ESYT2, BLTP2, RNF169,
KDM5C, PIEZO1, ACTN4, SLK, SZRD1, EIF4G1, CAPNS1, STRN, KDM2A, RALGAPB, TRRAP, APH1A, ANKRD52, NHSL3, MYH9, ZNF865, SBF1, BAG6, PROB1, AKT1, MYO18A, KDM3B, FLNB, NPLOC4, BTBD1,
JAG2, NUMA1, ABCC1, PERP, PPTC7, ZNF592, HYOU1, STK24, SVIL, FAM120A, PLXNB2, PKP3, NCOR2, CTNND1, AMOTL1, PHRF1, PRRC2A, KIAA1671, CDH1, SETD7, HTT, OGDH, MLEC, LAD1, LDHD,
MYO1C, INPPL1, VWA8, CAST, SUPT6H, ATXN1L, HNRNPUL1, MCM3AP, PHKA1, NUP153, PABPC4, HNRNPL, ECPAS, CEP170B, GANAB, ITPR3, RAD23B, ZDHHC5, CTNNA1, NECTIN1, JUP, TRIP12, SMG5, VPS13D, MFN2
